ARID5B (AT-rich interaction domain 5B)
Homo sapiens, ChEA3 tissue library, colon

Content: genes co-expressed with the factor in samples of this tissue

Co-expressed genes (299):
DLC1, FBN1, FGF2, MAP1A, CCDC80, GREM1, PKD2, VEGFC, CLMP, PCDHGC5, PRKD1, MAP1B, NEK7, LAMC1, PDE1C, INHBA, ADAMTS1, FRMD6, VGLL3, NID2, BMPR2, HEG1, HIF1A, SULF1, LOX,
ELL2, NTM, CDH11, ITGB1P1, SEPTIN11, LPAR1, RP11-309L24.6, BACE1, PCDHGA7, GDF6, DDR2, EPG5, CALU, ANTXR1, ALDH1L2, SGCB, FAP, TMEM47, SVEP1, DOK5, MRAS, HMCN1, PCDHGB9P, EXT1, PAPPA,
FAM180A, CALHM5, TPM1, KLF7, ANGPT1, SPOCK1, LHFPL6, CCSER2, CDC42EP3, FBLN5, HAS2, AC006116.27, FSTL1, DAB2, ITGA11, FILIP1L, ZMAT3, CALD1, C1orf198, COL12A1, ARSB, ATP10D, CCN2, ADAM12, PARVA,
PCDHGA2, SCN9A, DGKI, AK5, SYNC, AC008522.1, GPR176, KATNAL1, ACAN, PCDHGA12, KCND2, RP11-136F16.2, CLIC4, FHIP2A, WI2-1896O14.1, PPP1R3C, RP11-272L13.4, FN1, AFF4, UACA, MBNL2, BMPER, FGF5, VCAN, UBE2CP3,
NR3C1, CEP170, ADAMTS2, FAM13B, ITGBL1, ADAMTS12, GLI2, ACTC1, TEAD1, KIRREL1, RP11-57K17.1, AKT3, SGIP1, CLASP1, TWIST2, TWSG1, XYLT1, PRRX1, RAP1BP1, IGFBP3, NRK, MMP2, CDH2, FST, BICC1,
SAMD4A, PALM2AKAP2, RP11-762B21.5, ALPK2, SGCD, CMKLR2, DPYSL2, MACF1, FAM204CP, DYNC2H1, ATP2B4, RAB3B, RECK, MFAP5, SASH1, NAV1, PTPRM, SNAI2, THBS2, CACNA2D1, RBMS1, ZNF804A, RAPH1, MYO1B, SERPINE2,
RPS12P5, PHACTR2, GLIS3, CRYAB, COBLL1, ALCAM, DKK3, CLIP3, CAP2, C2CD2, NEXN, SLIT2, KCNK2, CSGALNACT2, PLPPR4, PDGFRA, SERINC1, SMAD9, KRTAP1-5, DSEL, DCN, EPHA5, CYP2F2P, LAYN, PTPN14,
WNK1, TRAM2, EHD3, INSYN2B, NCOA3, MICU3, PCDHGB3, AC004945.1, ZNF106, CPED1, B3GNT9, EDA2R, CHRM2, AMIGO2, PEA15, CREB3L2, CTD-2339M3.1, FERMT2, DZIP1, RND3, CYP1B1, PCDHGC4, BNC1, MAML2, ARSJ,
LTBP2, SPARC, SERINC3, RASA1, RPS20P20, LRRC17, ITGB1, PCDHGA4, ZEB1, ATP10A, CDK14, AGKP1, GMNC, VCL, LTBP1, PLS3, ATL3, PARD3B, STK32B, SGCE, ROR1, MN1, FBN2, MXRA7, TSPYL5,
APC, COL8A1, DDAH1, HHIPL1, ADGRL2, DCBLD1, WWC2, FBXO30, MTRNR2L8, DACT1, USP47, ITGA1, ADAMTS5, STARD13, TGFBR1, FRMPD4, PIK3CA, TMX3, ANKRD50, AC013461.1, MPDZ, MBNL1, COL5A2, SNTB2, IGFBP7,
PCDH10, RP11-81B10.2, BRAF, UTRN, RAI14, BCAT1, SPART, TIMP2, SCUBE3, RASSF8, NCAM2, PDCD1LG2, PRDM2, NFASC, CHL1, FIGN, ROCK1, SHISAL1, ZC3H7A, HS3ST3A1, PRKCA, MAP4K5, WDFY3, UCHL1, PCDHGB2,
IGFBP4, ACVR1, CRIM1, NLRP10, TPST1, CCDC50, COL1A2, TMTC1, CDK17, AKAP11, NAV3, HIPK3, HIPK2, GSK3B, MAP4K3, COPZ2, GRIA3, FKBP9, PCDHGB4, TNFRSF11B, JCAD, CAMSAP2, STX2, RDH10
